microRNA set: POLD2
Species: Homo sapiens
Database: miEAA, miRTarBase mature

microRNAs (2):
- hsa-let-7b-5p
- hsa-miR-222-3p
